ETV3L human tf ARCHS4 coexpression
Homo sapiens, Enrichr library ARCHS4 TFs Coexp

Set type: genes whose expression correlates most with the named gene across public RNA-seq samples
Resource: http://amp.pharm.mssm.edu/archs4

Genes (299):
ABCD1, ABTB2, AC013444.1, ADA, ADGRE1, ADGRE2, ADORA2A, ADPRH, ADRA2B, AMPD3, ANKRD22, APOL3, ARHGAP31, ARHGEF10L, ARHGEF11, ATF3, ATP13A3, B4GALT5, BATF, BATF2, BCL2A1, BCL3, C1QA, C1QC, C3AR1,
CASP5, CCL2, CCL3, CCL3L1, CCL3L3, CCR5, CCRL2, CD163, CD163L1, CD274, CD4, CD40, CD68, CD80, CD83, CDKN1A, CEBPB, CFAP99, CH507-9B2.1, CHMP4B, CHST7, CLCF1, CMPK2, COL23A1, COXFA4L3,
CPVL, CREG1, CRLF2, CSF3, CTD-2192J16.22, CTSL, CTSZ, CXCL1, CXCL16, CXCL2, CXCL3, CXCL8, CXCL9, CYP27B1, DHX58, DOCK4, DOT1L, DRAM1, DSE, DTX2, DUSP2, DUSP5, EBI3, EHD1, ELL,
EMILIN2, EPOP, EPSTI1, ETV3, FCAMR, FCER1G, FCGRT, FFAR3, FLVCR2, FNIP2, FOLR2, FTH1, FTL, FUCA1, GADD45B, GADD45G, GBP1, GBP2, GCH1, GM2A, GPR132, GPR137B, GPR42, GPR84, GRAMD1A,
GRINA, GRN, HAPLN3, HAS1, HCAR2, HCK, HELZ2, HLX, ICAM1, IDO1, IER3, IFI30, IFI35, IFI44, IFIH1, IFIT3, IFNGR2, IL10, IL10RA, IL12B, IL15RA, IL18BP, IL19, IL1A, IL1B,
IL1RN, IL27, IL2RA, IL4I1, IL6, INSIG1, IRAK2, IRF5, IRF7, ISG15, ISG20, KCNN4, KMO, LACTB, LAIR1, LAP3, LGMN, LHFPL2, LILRA3, LILRB1, LILRB2, LILRB4, LILRB5, LITAF, LYN,
MAFB, MAN2B1, MAP2K3, MAP3K8, MAPKAPK2, MCOLN2, METRNL, MFSD2A, MGAT1, MMP19, MMP9, MNMIP1, MOB3C, MS4A4A, MS4A7, MSC, MTF1, MX2, MYO1G, MYO9B, N4BP2L1, NECTIN2, NEURL3, NFKB1, NFKB2,
NFKBIA, NFKBIE, NINJ1, NIPAL4, NPC2, NPL, NR1H3, OASL, OGFR, OLR1, OPRPN, OSCAR, P2RX4, P2RX7, P2RY6, PARP12, PDE4A, PDGFB, PFKFB3, PIK3AP1, PIK3R5, PILRA, PIM3, PLA2G7, PLAUR,
PLEKHM2, PLEKHO1, PLK3, PML, PSAP, PSTPIP2, PTGER2, PTGES3P1, PTGIR, PTGS2, PTPN1, PTX3, RAB7B, RASL11A, RELB, RGL1, RHBDF2, RIPK1, RNASE1, RNF19B, RP1-47A17.1, RP11-12A2.1, RP11-141C7.5, RP11-248J23.7, RP11-443P15.2,
RP11-486B10.4, RSAD2, SAMSN1, SBNO2, SEMA6B, SERPINB2, SGPP2, SIGLEC1, SIGLEC9, SIRPA, SLAMF1, SLAMF7, SLC15A3, SLC25A28, SLC2A6, SLC31A2, SLC39A8, SLC43A2, SLC43A3, SLC49A3, SNX8, SOCS1, SOCS3, SOD2, SPHK1,
SPSB1, SQOR, SRC, STAB1, STAT5A, STX11, STX4, TDRD7, TFEC, TICAM1, TLR2, TMEM150B, TMEM51, TNF, TNFAIP2, TNFAIP6, TNFAIP8, TNFRSF1B, TNFSF9, TNIP1, TNIP3, TOM1, TPRA1, TRAF1, TRAV12-1,
TRIM25, TRIP10, TRPM2, TSLP, TSPAN33, TXN, TYMP, TYROBP, UNC93B1, USP12, USP18, VAV1, VMO1, VSIG4, WARS1, WI2-1896O14.1, XXBAC-BCX360G3.2, XXBAC-BPG116M5.17, XXBAC-BPG541D20.6, XXBAC-BPG554J19.2, ZC3H12A, ZMYND15, ZNFX1, ZNRF2
